ATXN3 (Homo sapiens): relations recorded in MSigDB transcription factor motif sets

ATXN3 has its expression controlled by E2F1; MAX; MYB; MYC.